Thauera selenatis: curated Gene Ontology annotations
Source: UniProt-GOA
Evidence codes: EXP inferred from experiment

periplasmic space (cellular component, GO:0042597)
- serA (Selenate reductase subunit alpha): located in, EXP PMID:11914503; located in, EXP PMID:9295321; located in, EXP PMID:20547201
- serB (Selenate reductase subunit beta): located in, EXP PMID:9295321; located in, EXP PMID:11914503; located in, EXP PMID:20547201
- serC (Selenate reductase subunit gamma): located in, EXP PMID:9295321; located in, EXP PMID:20547201; located in, EXP PMID:20388716
